Relations of Homo sapiens DLEU2 in curated interaction databases, through Pathway Commons

DLEU2 interacts with ACE2 (BioGRID) [PMID 28977802]; CUL1 (BioGRID) [PMID 28977802]; HNRNPL (BioGRID) [PMID 28611215]; RUNX3 (BioGRID) [PMID 29417297].